SOX14 (SRY-box transcription factor 14)
Homo sapiens, ChEA3 tissue library, cervix

Content: genes co-expressed with the factor in samples of this tissue

Co-expressed genes (300):
AP000859.4, DAZ4, DEFB117, DEFB128, E2F6P2, IGLVIV-64, NDUFA5P7, OR10K1, OR12D1, OR2Y1, OR7E85P, RP11-12N13.2, RP11-483E23.3, SLC9B1P1, UBE2DNL, RP11-583F24.3, FAM47B, LCE2B, OR4N5, TAAR6, TRGJP1, SSTR4, RP11-81M19.1, OR2M5, SCGB1D1,
RP11-474L11.3, OR1E1, AC092170.1, KRTAP10-3, KB-1183D5.16, GNL2P1, OR5J2, OR4C5, OR13G1, CTD-2049O17.1, TRIM64, OR2M3, OR5H15, NF1P11, RP11-702C7.1, GTF2IP8, RP4-725G10.4, OR5L2, TRBV25OR9-2, RP5-905H7.7, CHEK2P3, OR51T1, OR2T3, TRBV8-2, RP11-511P7.4,
CYP2A7P1, TRIM42, SOX1, IGLV3-17, OR9Q2, URAD, NF1P6, KRT71, OR10H2, RP11-17M15.4, MOS, ACTR3BP3, RP11-288D15.1, GSTA7P, OR2T35, DUX4L16, UGT2B25P, FDX1P2, IGKV1D-42, TCP11X1, OR56A1, TRAV10, GPR33, TMEM225, OR13F1,
RP11-101B14.1, TSPY2, AC007064.29, OR1N2, NDUFB11P1, OR7C2, REXO1L6P, OR4A47, USP17L22, GSTA2, FMO7P, PRSS3P5, FGF6, ASCL4, RBMY1HP, RP4-801G22.3, SPATA31E3P, KB-67B5.12, FAM47C, GOT1L1, SPATA31D1, RP4-614C10.3, NEUROG1, RP1-62D2.4, ABHD17AP7,
DADB-110M10.7, DAMA-236L13.19, DEFB126, LL22NC03-123E1.5, RP11-222O23.1, RP11-234P3.4, RP11-401F2.2, RP11-434J24.3, RP11-58O3.1, RP6-43L17.2, XXBAC-BPG32J3.19, OR4L1, RP11-321E2.10, RP11-554D14.1, NDUFS5P2, AC103563.7, RP11-570J4.2, NDUFB4P4, TRDV1, LL22NC03-30E12.10, ADAD1, RP11-19J5.1, RP11-554D14.5, CTB-23I7.2, OR4D11,
KRTAP12-3, STRADBP1, UTF1, CIMIP4, OR5B2, CER1, OR8A3P, SDHDP1, FIGLA, RP11-560A7.1, CTD-2593A12.3, RP11-498M14.1, SLC22A12, ATP5MFP3, CTD-2269E23.4, FMO11P, RP11-703P11.1, CTD-2579N5.4, DEFB110, OR10R3P, OR4A3P, OR4A45P, OR5F1, PHB1P14, RP11-338N12.1,
RP11-622J9.1, RP3-364H10.1, RP3-491M17.1, COX6B1P7, AARS1P1, ABC12-47043100G14.2, ABC9-43961700F1.1, ABCB10P1, ABHD17AP8, AC002127.2, AC004386.3, AC004866.1, AC005042.1, AC005176.3, AC005357.1, AC005626.3, AC006070.12, AC006133.3, AC006133.7, AC006328.1, AC006335.10, AC006335.6, AC006366.3, AC006390.4, AC006445.1,
AC006499.9, AC006987.5, AC006989.2, AC007115.3, AC007274.2, AC007274.5, AC007322.1, AC007322.3, AC007322.5, AC007322.7, AC007742.3, AC007967.3, AC007967.4, AC008173.1, AC008622.1, AC008641.1, AC008746.10, AC008984.5, AC009121.1, AC009161.1, AC009237.13, LINC03052, AC009237.4, AC009237.5, AC009237.6,
AC009491.1, AC009491.2, AC009494.3, AC009892.2, AC009892.5, AC009892.9, AC009947.2, AC009965.1, AC010086.5, AC010141.1, AC010141.4, AC010141.6, AC010141.8, AC010153.3, AC010518.2, AC010518.3, AC010655.1, AC010731.6, AC011233.2, AC011380.1, AC011998.2, AC012005.2, AC012075.1, AC012363.1, AC013269.5,
AC013442.1, AC016694.2, AC016734.1, AC016907.2, AC016991.1, AC017019.1, AC018880.2, AC018892.8, AC018902.1, AC019185.3, AC022210.1, AC023128.2, AC023274.4, AC023274.6, AC024361.1, AC026449.1, AC037482.2, AC053503.2, AC055866.1, AC062016.1, AC063956.1, AC063956.2, AC068135.1, AC068287.1, AC069499.1,
AC073130.2, AC078899.4, AC079767.3, AC083939.1, AC084121.14, AC087499.8, AC087651.1, AC087651.2, AC091069.1, AC091304.1, AC092421.1, AC092601.1, AC092628.3, AC097463.2, AC098784.1, AC103563.2, AC103563.6, AC104389.1, AC104389.2, AC104581.1, AC105009.1, AC106883.1, AC114755.2, AC126407.1, AC127391.3,
AC133104.2, AC136896.2, AC151960.1, ACTR3BP1, ACTR3BP6, AE000659.41, AE000660.21, AF196972.10, AF228730.13, AF254982.2, AGGF1P5, AGGF1P6, AGKP1, AL049872.1, AL135842.1, AL138751.1, AL158839.1, AL162426.1, AL356135.1, AL645922.1, ALDH7A1P3, ALDH7A1P4, AMELY, AP000244.11, AP000350.8
